# competitive fitness: increased (part 7 of 11)

Organism: Saccharomyces cerevisiae S288C
Source: Saccharomyces Genome Database phenotype annotations

The ability of a mutant strain to grow or survive under conditions of direct competition with wild type or other mutants.

Genes whose perturbation gives this phenotype, continued:
- SCS3: null, homozygous diploid, competitive growth, glycerol medium (YPG) PMID:23103169
- NYV1: null, competitive growth, minimal medium, Relative fitness score: 1.005 PMID:18622397; null, homozygous diploid, competitive growth, glycerol medium (YPG) PMID:23103169
- SPO13: null, competitive growth, minimal medium, Relative fitness score: 1.028 PMID:18622397
- YOL107W: null, competitive growth, minimal medium, Relative fitness score: 1.006 PMID:18622397
- URA10: null, competitive growth, minimal medium, Relative fitness score: 1.007 PMID:18622397; null, competitive growth, YPD PMID:23103169
- UBR1: null, competitive growth, minimal medium, Relative fitness score: 1.031 PMID:18622397
- IRC21: null, competitive growth, YPD PMID:23103169; null, homozygous diploid, competitive growth, rich medium (YPD) w/6% ethanol (ETH) PMID:23103169; null, homozygous diploid, competitive growth, synthetic complete medium (SC) PMID:23103169
- GAD1: null, competitive growth, minimal medium, Relative fitness score: 1.003 PMID:18622397; null, homozygous diploid, competitive growth, rich medium (YPD) w/6% ethanol (ETH) PMID:23103169
- LCB3: null, competitive growth, minimal medium, Relative fitness score: 1.01 PMID:18622397; null, homozygous diploid, competitive growth, glycerol medium (YPG) PMID:23103169; null, homozygous diploid, competitive growth, synthetic oak exudate medium (OAK) PMID:23103169
- LSC1: null, homozygous diploid, competitive growth, rich medium (YPD) w/6% ethanol (ETH) PMID:23103169
- SHM2: null, competitive growth, minimal medium, Relative fitness score: 1.008 PMID:18622397
- YHI9: null, competitive growth, minimal medium, Relative fitness score: 1.002 PMID:18622397
- GSM1: null, competitive growth, minimal medium, Relative fitness score: 1.029 PMID:18622397
- MET2: null, competitive growth, minimal medium, Relative fitness score: 1.003 PMID:18622397
- PIN4: null, homozygous diploid, competitive growth, conditions that mimic Phase I of a batch fermentation (equiv PMID:24040173
- PRM7: null, homozygous diploid, competitive growth, glycerol medium (YPG) PMID:23103169
- ATG7: null, competitive growth, minimal medium, Relative fitness score: 1.013 PMID:18622397
- YER097W: null, competitive growth, minimal medium, Relative fitness score: 1.002 PMID:18622397
- SIP5: null, competitive growth, minimal medium, Relative fitness score: 1.01 PMID:18622397; null, competitive growth, YPD PMID:23103169; null, homozygous diploid, competitive growth, glycerol medium (YPG) PMID:23103169; 1 more
- CRS5 (pseudo): null, competitive growth, minimal medium, Relative fitness score: 1.017 PMID:18622397
- SNC1: null, competitive growth, minimal medium, Relative fitness score: 1.005 PMID:18622397; null, homozygous diploid, competitive growth, synthetic complete medium (SC) PMID:23103169
- TSC13: reduction of function, competitive growth, minimal medium, Relative fitness score: 1.012 PMID:18622397
- SPP1: null, competitive growth, minimal medium, Relative fitness score: 1.001 PMID:18622397
- YDL177C: null, competitive growth, minimal medium, Relative fitness score: 1.004 PMID:18622397; null, homozygous diploid, competitive growth, glycerol medium (YPG) PMID:23103169; null, homozygous diploid, competitive growth, conditions that mimic Phase II of a batch fermentation (equi PMID:24040173
- YGR017W: null, homozygous diploid, competitive growth, conditions that mimic Phase II of a batch fermentation (equi PMID:24040173
- NRT1: null, competitive growth, minimal medium, Relative fitness score: 1.006 PMID:18622397
- STE3: null, competitive growth, minimal medium, Relative fitness score: 1.01 PMID:18622397
- TRE1: null, homozygous diploid, competitive growth, synthetic complete medium (SC) PMID:23103169
- ATM1: reduction of function, competitive growth, minimal medium, Relative fitness score: 1.022 PMID:18622397
- CTO1: null, homozygous diploid, competitive growth, glycerol medium (YPG) PMID:23103169
- UTP10: reduction of function, competitive growth, minimal medium, Relative fitness score: 1.001 PMID:18622397
- RGA2: null, competitive growth, minimal medium, Relative fitness score: 1.006 PMID:18622397
- MDH1: null, competitive growth, minimal medium, Relative fitness score: 1.005 PMID:18622397
- GLD1: null, competitive growth, minimal medium, Relative fitness score: 1.005 PMID:18622397
- MNN5: null, competitive growth, minimal medium, Relative fitness score: 1.006 PMID:18622397; null, homozygous diploid, competitive growth, glycerol medium (YPG) PMID:23103169; null, homozygous diploid, competitive growth, rich medium (YPD) w/6% ethanol (ETH) PMID:23103169; 1 more
- CUP9: null, homozygous diploid, competitive growth, synthetic complete medium (SC) PMID:23103169
- CFF1: null, homozygous diploid, competitive growth, synthetic complete medium (SC) PMID:23103169
- LSG1: reduction of function, competitive growth, minimal medium, Relative fitness score: 1.005 PMID:18622397
- RHO2: null, competitive growth, minimal medium, Relative fitness score: 1.011 PMID:18622397
- AHP1: null, competitive growth, minimal medium, Relative fitness score: 1.007 PMID:18622397; null, homozygous diploid, competitive growth, synthetic complete medium (SC) PMID:23103169
- PAU24: null, competitive growth, minimal medium, Relative fitness score: 1.004 PMID:18622397
- TIP41: null, homozygous diploid, competitive growth, conditions that mimic Phase I of a batch fermentation (equiv PMID:24040173; null, homozygous diploid, competitive growth, conditions that mimic Phase II of a batch fermentation (equi PMID:24040173
- PSY4: null, competitive growth, minimal medium, Relative fitness score: 1.022 PMID:18622397; null, homozygous diploid, competitive growth, synthetic complete medium (SC) PMID:23103169
- SLH1: null, competitive growth, YPD PMID:23103169
- YDR215C: null, competitive growth, minimal medium, Relative fitness score: 1.003 PMID:18622397; null, homozygous diploid, competitive growth, rich medium (YPD) w/6% ethanol (ETH) PMID:23103169
- RPC82: reduction of function, competitive growth, minimal medium, Relative fitness score: 1.003 PMID:18622397
- ZRT2 (low-affinity Zn(2+) transporter ZRT2): null, homozygous diploid, competitive growth, rich medium (YPD) w/6% ethanol (ETH) PMID:23103169
- PMU1: null, competitive growth, minimal medium, Relative fitness score: 1.001 PMID:18622397
- YOL050C: null, homozygous diploid, competitive growth, synthetic complete medium (SC) PMID:23103169
- SSM4: null, competitive growth, minimal medium, Relative fitness score: 1.012 PMID:18622397; null, homozygous diploid, competitive growth, rich medium (YPD) w/6% ethanol (ETH) PMID:23103169
- CKA1: null, homozygous diploid, competitive growth, rich medium (YPD) w/6% ethanol (ETH) PMID:23103169
- YGR266W: null, competitive growth, minimal medium, Relative fitness score: 1.01 PMID:18622397; null, homozygous diploid, competitive growth, glycerol medium (YPG) PMID:23103169
- BIO4: null, competitive growth, minimal medium, Relative fitness score: 1.002 PMID:18622397
- YKR005C: null, competitive growth, minimal medium, Relative fitness score: 1.007 PMID:18622397
- MOT3: null, homozygous diploid, competitive growth, conditions that mimic Phase II of a batch fermentation (equi PMID:24040173
- AHC1: null, competitive growth, minimal medium, Relative fitness score: 1.02 PMID:18622397
- OAF1: null, competitive growth, minimal medium, Relative fitness score: 1.023 PMID:18622397; null, homozygous diploid, competitive growth, synthetic complete medium (SC) PMID:23103169
- INA17: null, competitive growth, minimal medium, Relative fitness score: 1.002 PMID:18622397; null, homozygous diploid, competitive growth, synthetic oak exudate medium (OAK) PMID:23103169
- SWR1 (chromatin-remodeling protein SWR1): null, homozygous diploid, competitive growth, glycerol medium (YPG) PMID:23103169; null, homozygous diploid, competitive growth, synthetic complete medium (SC) PMID:23103169
- PEX3: null, homozygous diploid, competitive growth, synthetic complete medium (SC) PMID:23103169
- APP1: null, homozygous diploid, competitive growth, conditions that mimic Phase I of a batch fermentation (equiv PMID:24040173
- YNR025C: null, competitive growth, minimal medium, Relative fitness score: 1.025 PMID:18622397
- SUL2: null, competitive growth, minimal medium, Relative fitness score: 1.004 PMID:18622397
- MRX18: null, competitive growth, minimal medium, Relative fitness score: 1.006 PMID:18622397
- RPS14A: null, homozygous diploid, competitive growth, glycerol medium (YPG) PMID:23103169
- STB1: null, homozygous diploid, competitive growth, conditions that mimic Phase I of a batch fermentation (equiv PMID:24040173
- YAL065C: null, competitive growth, minimal medium, Relative fitness score: 1.001 PMID:18622397; null, homozygous diploid, competitive growth, synthetic complete medium (SC) PMID:23103169
- SYT1: null, competitive growth, minimal medium, Relative fitness score: 1.001 PMID:18622397
- AOS1: reduction of function, competitive growth, minimal medium, Relative fitness score: 1.004 PMID:18622397
- MIG1: null, homozygous diploid, competitive growth, glycerol medium (YPG) PMID:23103169; null, homozygous diploid, competitive growth, synthetic oak exudate medium (OAK) PMID:23103169
- YGL039W: null, homozygous diploid, competitive growth, glycerol medium (YPG) PMID:23103169
- YAT2: null, competitive growth, minimal medium, Relative fitness score: 1.004 PMID:18622397
- KEL3: null, competitive growth, minimal medium, Relative fitness score: 1.002 PMID:18622397
- BUD27 (prefoldin-like protein): null, homozygous diploid, competitive growth, conditions that mimic Phase I of a batch fermentation (equiv PMID:24040173; null, homozygous diploid, competitive growth, conditions that mimic Phase II of a batch fermentation (equi PMID:24040173
- MRS4: null, competitive growth, minimal medium, Relative fitness score: 1.012 PMID:18622397; null, homozygous diploid, competitive growth, glycerol medium (YPG) PMID:23103169
- YPR012W: null, competitive growth, minimal medium, Relative fitness score: 1.001 PMID:18622397; null, homozygous diploid, competitive growth, glycerol medium (YPG) PMID:23103169; null, homozygous diploid, competitive growth, rich medium (YPD) w/6% ethanol (ETH) PMID:23103169
- NUS1: reduction of function, competitive growth, minimal medium, Relative fitness score: 1.008 PMID:18622397
- ACA1 (Aca1p): null, competitive growth, minimal medium, Relative fitness score: 1.022 PMID:18622397
- YMR075C-A (uncharacterized protein): null, homozygous diploid, competitive growth, glycerol medium (YPG) PMID:23103169
- ACF2: null, homozygous diploid, competitive growth, glycerol medium (YPG) PMID:23103169
- ABZ1: null, competitive growth, minimal medium, Relative fitness score: 1.002 PMID:18622397
- TRI1: null, homozygous diploid, competitive growth, glycerol medium (YPG) PMID:23103169; null, homozygous diploid, competitive growth, rich medium (YPD) w/6% ethanol (ETH) PMID:23103169
- TAT2 (aromatic amino acid transmembrane transporter TAT2): null, competitive growth, minimal medium, Relative fitness score: 1.018 PMID:18622397
- RPS19A (40S ribosomal protein eS19 RPS19A): null, homozygous diploid, competitive growth, conditions that mimic Phase I of a batch fermentation (equiv PMID:24040173
- YDL094C: null, competitive growth, minimal medium, Relative fitness score: 1.004 PMID:18622397; null, homozygous diploid, competitive growth, glycerol medium (YPG) PMID:23103169; null, homozygous diploid, competitive growth, rich medium (YPD) w/6% ethanol (ETH) PMID:23103169; 3 more
- ORA1: null, competitive growth, minimal medium, Relative fitness score: 1.022 PMID:18622397; null, homozygous diploid, competitive growth, glycerol medium (YPG) PMID:23103169
- KIN1: null, competitive growth, minimal medium, Relative fitness score: 1.003 PMID:18622397; null, homozygous diploid, competitive growth, synthetic oak exudate medium (OAK) PMID:23103169
- HOS3: null, competitive growth, minimal medium, Relative fitness score: 1.029 PMID:18622397
- YDR278C: null, homozygous diploid, competitive growth, rich medium (YPD) w/6% ethanol (ETH) PMID:23103169; null, homozygous diploid, competitive growth, synthetic complete medium (SC) PMID:23103169
- VHR1: null, competitive growth, minimal medium, Relative fitness score: 1.01 PMID:18622397; null, homozygous diploid, competitive growth, glycerol medium (YPG) PMID:23103169
- SPO16: null, competitive growth, minimal medium, Relative fitness score: 1.001 PMID:18622397
- SPL2: null, competitive growth, minimal medium, Relative fitness score: 1.007 PMID:18622397
- NNF1: reduction of function, competitive growth, minimal medium, Relative fitness score: 1.003 PMID:18622397
- PBP1: null, competitive growth, minimal medium, Relative fitness score: 1.025 PMID:18622397; null, homozygous diploid, competitive growth, rich medium (YPD) w/6% ethanol (ETH) PMID:23103169; null, homozygous diploid, competitive growth, conditions that mimic Phase I of a batch fermentation (equiv PMID:24040173
- PAU13: null, competitive growth, minimal medium, Relative fitness score: 1.002 PMID:18622397
- DCK1: null, competitive growth, minimal medium, Relative fitness score: 1.04 PMID:18622397; null, homozygous diploid, competitive growth, glycerol medium (YPG) PMID:23103169
- YOR325W: null, competitive growth, minimal medium, Relative fitness score: 1.003 PMID:18622397
- GPI10: reduction of function, competitive growth, minimal medium, Relative fitness score: 1.002 PMID:18622397
- COG2: reduction of function, competitive growth, minimal medium, Relative fitness score: 1.005 PMID:18622397
- YRO2: null, competitive growth, minimal medium, Relative fitness score: 1.006 PMID:18622397; null, homozygous diploid, competitive growth, rich medium (YPD) w/6% ethanol (ETH) PMID:23103169
- BRR1 (Brr1p): null, homozygous diploid, competitive growth, conditions that mimic Phase II of a batch fermentation (equi PMID:24040173
- SPT8: null, homozygous diploid, competitive growth, synthetic complete medium (SC) PMID:23103169
- ASN2 (asparagine synthase (glutamine-hydrolyzing) 2): null, homozygous diploid, competitive growth, synthetic complete medium (SC) PMID:23103169
- SIZ1: null, homozygous diploid, competitive growth, rich medium (YPD) w/6% ethanol (ETH) PMID:23103169; null, homozygous diploid, competitive growth, synthetic complete medium (SC) PMID:23103169; null, homozygous diploid, competitive growth, synthetic oak exudate medium (OAK) PMID:23103169
- YGR039W: null, competitive growth, minimal medium, Relative fitness score: 1.021 PMID:18622397
- YIL100W: null, homozygous diploid, competitive growth, glycerol medium (YPG) PMID:23103169
- PCL7: null, competitive growth, YPD PMID:23103169; null, homozygous diploid, competitive growth, glycerol medium (YPG) PMID:23103169; null, homozygous diploid, competitive growth, rich medium (YPD) w/6% ethanol (ETH) PMID:23103169; 2 more
- YFR057W: null, competitive growth, minimal medium, Relative fitness score: 1.001 PMID:18622397
- DFR1: reduction of function, competitive growth, minimal medium, Relative fitness score: 1.002 PMID:18622397
- PDL32: null, competitive growth, minimal medium, Relative fitness score: 1.003 PMID:18622397
- WTM1: null, competitive growth, minimal medium, Relative fitness score: 1.006 PMID:18622397
- YGR018C: null, homozygous diploid, competitive growth, synthetic oak exudate medium (OAK) PMID:23103169
- HTB2: null, homozygous diploid, competitive growth, glycerol medium (YPG) PMID:23103169; null, homozygous diploid, competitive growth, synthetic complete medium (SC) PMID:23103169
- AFR1: null, competitive growth, minimal medium, Relative fitness score: 1.001 PMID:18622397; null, homozygous diploid, competitive growth, rich medium (YPD) w/6% ethanol (ETH) PMID:23103169
- URH1: null, competitive growth, minimal medium, Relative fitness score: 1.002 PMID:18622397
- ECM31: null, competitive growth, minimal medium, Relative fitness score: 1.001 PMID:18622397
- SPO1: null, competitive growth, minimal medium, Relative fitness score: 1.006 PMID:18622397
- TRX2: null, homozygous diploid, competitive growth, glycerol medium (YPG) PMID:23103169; null, homozygous diploid, competitive growth, synthetic complete medium (SC) PMID:23103169
- TOS6: null, homozygous diploid, competitive growth, conditions that mimic Phase I of a batch fermentation (equiv PMID:24040173; null, homozygous diploid, competitive growth, conditions that mimic Phase II of a batch fermentation (equi PMID:24040173
- RPN7: reduction of function, competitive growth, minimal medium, Relative fitness score: 1.010 PMID:18622397
- SSP2: null, competitive growth, minimal medium, Relative fitness score: 1.004 PMID:18622397
- MLO1 (Mlo1p): null, competitive growth, minimal medium, Relative fitness score: 1.002 PMID:18622397
- SMY2: null, homozygous diploid, competitive growth, glycerol medium (YPG) PMID:23103169
- PMA1: reduction of function, competitive growth, minimal medium, Relative fitness score: 1.044 PMID:18622397
- FUN26: null, competitive growth, YPD PMID:23103169; null, homozygous diploid, competitive growth, glycerol medium (YPG) PMID:23103169; null, homozygous diploid, competitive growth, rich medium (YPD) w/6% ethanol (ETH) PMID:23103169; 1 more
- YNL011C: null, homozygous diploid, competitive growth, glycerol medium (YPG) PMID:23103169
- MAM3: null, competitive growth, minimal medium, Relative fitness score: 1.004 PMID:18622397
- ENV11: null, homozygous diploid, competitive growth, glycerol medium (YPG) PMID:23103169
- YEN1: null, homozygous diploid, competitive growth, rich medium (YPD) w/6% ethanol (ETH) PMID:23103169
- GUF1: null, competitive growth, minimal medium, Relative fitness score: 1.016 PMID:18622397; null, homozygous diploid, competitive growth, rich medium (YPD) w/6% ethanol (ETH) PMID:23103169
- YDL050C: null, competitive growth, minimal medium, Relative fitness score: 1.012 PMID:18622397; null, homozygous diploid, competitive growth, rich medium (YPD) w/6% ethanol (ETH) PMID:23103169; null, homozygous diploid, competitive growth, synthetic complete medium (SC) PMID:23103169
- RRD1: null, competitive growth, YPD PMID:23103169; null, homozygous diploid, competitive growth, synthetic oak exudate medium (OAK) PMID:23103169
- SMY1: null, competitive growth, minimal medium, Relative fitness score: 1.002 PMID:18622397
- YGR045C: null, competitive growth, minimal medium, Relative fitness score: 1.023 PMID:18622397
- NMD3: reduction of function, competitive growth, minimal medium, Relative fitness score: 1.005 PMID:18622397
- ISU1 (iron-binding protein ISU1): null, competitive growth, minimal medium, Relative fitness score: 1.015 PMID:18622397; null, homozygous diploid, competitive growth, glycerol medium (YPG) PMID:23103169; null, homozygous diploid, competitive growth, rich medium (YPD) w/6% ethanol (ETH) PMID:23103169
- UPF3: null, competitive growth, YPD PMID:23103169; null, homozygous diploid, competitive growth, glycerol medium (YPG) PMID:23103169; null, homozygous diploid, competitive growth, rich medium (YPD) w/6% ethanol (ETH) PMID:23103169
- ASG7: null, competitive growth, minimal medium, Relative fitness score: 1.002 PMID:18622397
- MGR1 (Mgr1p): null, competitive growth, minimal medium, Relative fitness score: 1.018 PMID:18622397
- YLR282C: null, competitive growth, minimal medium, Relative fitness score: 1.015 PMID:18622397
- TEP1: null, homozygous diploid, competitive growth, rich medium (YPD) w/6% ethanol (ETH) PMID:23103169; null, homozygous diploid, competitive growth, synthetic complete medium (SC) PMID:23103169
- CAM1: null, homozygous diploid, competitive growth, synthetic oak exudate medium (OAK) PMID:23103169
- RIM20: null, homozygous diploid, competitive growth, synthetic oak exudate medium (OAK) PMID:23103169
- CDC45: reduction of function, competitive growth, minimal medium, Relative fitness score: 1.002 PMID:18622397
- VPS13: null, homozygous diploid, competitive growth, synthetic complete medium (SC) PMID:23103169
- INP52: null, homozygous diploid, competitive growth, glycerol medium (YPG) PMID:23103169; null, homozygous diploid, competitive growth, rich medium (YPD) w/6% ethanol (ETH) PMID:23103169
- YMD8: null, homozygous diploid, competitive growth, glycerol medium (YPG) PMID:23103169
- PRM1: null, competitive growth, minimal medium, Relative fitness score: 1.006 PMID:18622397
- CIS3: null, competitive growth, minimal medium, Relative fitness score: 1.014 PMID:18622397; null, homozygous diploid, competitive growth, synthetic complete medium (SC) PMID:23103169
- MNN1: null, competitive growth, minimal medium, Relative fitness score: 1.002 PMID:18622397
- RBH1: null, competitive growth, minimal medium, Relative fitness score: 1.002 PMID:18622397
- YKR045C: null, competitive growth, minimal medium, Relative fitness score: 1.012 PMID:18622397
- ICS3 (Ics3p): null, competitive growth, minimal medium, Relative fitness score: 1.014 PMID:18622397; null, homozygous diploid, competitive growth, glycerol medium (YPG) PMID:23103169
- PEX5: null, homozygous diploid, competitive growth, synthetic complete medium (SC) PMID:23103169
- EMA19: null, competitive growth, minimal medium, Relative fitness score: 1.007 PMID:18622397
- ARG2: null, homozygous diploid, competitive growth, glycerol medium (YPG) PMID:23103169; null, homozygous diploid, competitive growth, rich medium (YPD) w/6% ethanol (ETH) PMID:23103169
- BRE5: null, homozygous diploid, competitive growth, conditions that mimic Phase I of a batch fermentation (equiv PMID:24040173
- XDJ1: null, homozygous diploid, competitive growth, rich medium (YPD) w/6% ethanol (ETH) PMID:23103169
- UFE1: reduction of function, competitive growth, minimal medium, Relative fitness score: 1.001 PMID:18622397
- YNK1: null, competitive growth, minimal medium, Relative fitness score: 1.005 PMID:18622397
- YDR509W: null, homozygous diploid, competitive growth, synthetic complete medium (SC) PMID:23103169
- GPI19: reduction of function, competitive growth, minimal medium, Relative fitness score: 1.001 PMID:18622397
- NDC1: reduction of function, competitive growth, minimal medium, Relative fitness score: 1.004 PMID:18622397
- BMH2: null, competitive growth, minimal medium, Relative fitness score: 1.016 PMID:18622397
- NPC2: null, competitive growth, minimal medium, Relative fitness score: 1.003 PMID:18622397
- FZF1: null, competitive growth, minimal medium, Relative fitness score: 1.004 PMID:18622397
- DAL5: null, competitive growth, minimal medium, Relative fitness score: 1.01 PMID:18622397
- MCK1: null, homozygous diploid, competitive growth, glycerol medium (YPG) PMID:23103169
- PST2: null, competitive growth, minimal medium, Relative fitness score: 1.002 PMID:18622397
- YDR102C: null, competitive growth, minimal medium, Relative fitness score: 1.003 PMID:18622397
- ADR1: null, competitive growth, minimal medium, Relative fitness score: 1.007 PMID:18622397
- SDH2: null, competitive growth, minimal medium, Relative fitness score: 1.004 PMID:18622397
- RCN2: null, competitive growth, minimal medium, Relative fitness score: 1.004 PMID:18622397
- PUF3: null, competitive growth, minimal medium, Relative fitness score: 1.005 PMID:18622397; null, homozygous diploid, competitive growth, glycerol medium (YPG) PMID:23103169; null, homozygous diploid, competitive growth, rich medium (YPD) w/6% ethanol (ETH) PMID:23103169; 1 more
- YJR154W: null, competitive growth, minimal medium, Relative fitness score: 1.004 PMID:18622397
- ILT1: null, competitive growth, minimal medium, Relative fitness score: 1.004 PMID:18622397
- PDR3: null, competitive growth, minimal medium, Relative fitness score: 1.002 PMID:18622397
- RPN5: reduction of function, competitive growth, minimal medium, Relative fitness score: 1.001 PMID:18622397
- HRB1: null, competitive growth, minimal medium, Relative fitness score: 1.006 PMID:18622397
- ATG34: null, competitive growth, minimal medium, Relative fitness score: 1.004 PMID:18622397
- MSN1: null, competitive growth, minimal medium, Relative fitness score: 1.007 PMID:18622397
- DCC1: null, homozygous diploid, competitive growth, conditions that mimic Phase II of a batch fermentation (equi PMID:24040173
- VTH1: null, competitive growth, minimal medium, Relative fitness score: 1.02 PMID:18622397
- SWI3: null, competitive growth, minimal medium, Relative fitness score: 1.012 PMID:18622397
- CPR2: null, competitive growth, minimal medium, Relative fitness score: 1.005 PMID:18622397; null, homozygous diploid, competitive growth, glycerol medium (YPG) PMID:23103169
- YML100W-A (uncharacterized protein): null, competitive growth, minimal medium, Relative fitness score: 1.024 PMID:18622397
- RVS161 (amphiphysin-like protein RVS161): null, homozygous diploid, competitive growth, conditions that mimic Phase I of a batch fermentation (equiv PMID:24040173
- DSE4: null, competitive growth, minimal medium, Relative fitness score: 1.032 PMID:18622397
- TOS8: null, competitive growth, minimal medium, Relative fitness score: 1.003 PMID:18622397; null, homozygous diploid, competitive growth, rich medium (YPD) w/6% ethanol (ETH) PMID:23103169
- GLN1: reduction of function, competitive growth, minimal medium, Relative fitness score: 1.002 PMID:18622397
- UBP16: null, competitive growth, minimal medium, Relative fitness score: 1.03 PMID:18622397
- SNG1: null, competitive growth, minimal medium, Relative fitness score: 1.026 PMID:18622397
- TAD2: reduction of function, competitive growth, minimal medium, Relative fitness score: 1.001 PMID:18622397
- YML084W: null, homozygous diploid, competitive growth, synthetic complete medium (SC) PMID:23103169
- MET8: null, competitive growth, minimal medium, Relative fitness score: 1.001 PMID:18622397
- CIP1: null, competitive growth, minimal medium, Relative fitness score: 1.012 PMID:18622397
- NRS1: null, competitive growth, minimal medium, Relative fitness score: 1.014 PMID:18622397; null, homozygous diploid, competitive growth, rich medium (YPD) w/6% ethanol (ETH) PMID:23103169
- YDR341C: reduction of function, competitive growth, minimal medium, Relative fitness score: 1.006 PMID:18622397
- VID24: null, homozygous diploid, competitive growth, synthetic complete medium (SC) PMID:23103169
- UTR2: null, competitive growth, minimal medium, Relative fitness score: 1.006 PMID:18622397
- RRN7: reduction of function, competitive growth, minimal medium, Relative fitness score: 1.005 PMID:18622397
- YFL040W: null, competitive growth, minimal medium, Relative fitness score: 1.001 PMID:18622397
- RPS9A: null, competitive growth, minimal medium, Relative fitness score: 1.008 PMID:18622397
- PRB1: null, homozygous diploid, competitive growth, synthetic oak exudate medium (OAK) PMID:23103169
- ADH3: null, homozygous diploid, competitive growth, glycerol medium (YPG) PMID:23103169
- LDH1: null, competitive growth, minimal medium, Relative fitness score: 1.005 PMID:18622397
- CDC39 (CCR4-NOT core subunit CDC39): reduction of function, competitive growth, minimal medium, Relative fitness score: 1.003 PMID:18622397
- YCL076W: null, homozygous diploid, competitive growth, glycerol medium (YPG) PMID:23103169
- GTT2: null, competitive growth, minimal medium, Relative fitness score: 1.005 PMID:18622397
- RRP5: reduction of function, competitive growth, minimal medium, Relative fitness score: 1.030 PMID:18622397
- PAA1: null, homozygous diploid, competitive growth, glycerol medium (YPG) PMID:23103169
- RIB2: reduction of function, competitive growth, minimal medium, Relative fitness score: 1.010 PMID:18622397
- APL1 (Apl1p): null, competitive growth, minimal medium, Relative fitness score: 1.005 PMID:18622397
- SPO12: null, homozygous diploid, competitive growth, rich medium (YPD) w/6% ethanol (ETH) PMID:23103169; null, homozygous diploid, competitive growth, synthetic complete medium (SC) PMID:23103169
- KRE2: null, homozygous diploid, competitive growth, synthetic complete medium (SC) PMID:23103169
- YIF1: reduction of function, competitive growth, minimal medium, Relative fitness score: 1.011 PMID:18622397
- MIC27: null, homozygous diploid, competitive growth, rich medium (YPD) w/6% ethanol (ETH) PMID:23103169
- KIN3: null, homozygous diploid, competitive growth, synthetic complete medium (SC) PMID:23103169
- YBR184W: null, competitive growth, minimal medium, Relative fitness score: 1.012 PMID:18622397
- ZDS1: null, competitive growth, minimal medium, Relative fitness score: 1.008 PMID:18622397; null, homozygous diploid, competitive growth, glycerol medium (YPG) PMID:23103169
- VHT1: reduction of function, competitive growth, minimal medium, Relative fitness score: 1.007 PMID:18622397
- SOL1 (Sol1p): null, homozygous diploid, competitive growth, synthetic oak exudate medium (OAK) PMID:23103169
- HSL1 (protein kinase HSL1): null, homozygous diploid, competitive growth, glycerol medium (YPG) PMID:23103169; null, homozygous diploid, competitive growth, rich medium (YPD) w/6% ethanol (ETH) PMID:23103169
- MRL1: null, competitive growth, minimal medium, Relative fitness score: 1.025 PMID:18622397; null, homozygous diploid, competitive growth, synthetic complete medium (SC) PMID:23103169

Child terms with annotated genes: competitive fitness: increased (ethanol) (635)
